Set: Omega shaped hypophysial fossa
Species: Homo sapiens
Database: Enrichr library DisGeNET
Set type: genes associated with a disease
Resource: https://www.disgenet.org

Genes (9):
ADAMTSL2 GNPTAB GUSB IDUA PLOD3 RMRP SLC17A5 TRIM37 VPS33A
